# positive regulation of ubiquinone biosynthetic process

Organism: Mus musculus
Source: Gene Ontology annotations
Aspect: biological process
Evidence codes: IEA electronic annotation; ISO sequence orthology; ISS sequence or structural similarity

Any process that activates or increases the frequency, rate or extent of ubiquinone biosynthetic process.

Genes annotated directly (1):
- Pptc7 (PTC7 protein phosphatase homolog): involved in, ISS; IEA; ISO

Identifier: GO:1904775
Synonyms: positive regulation of coenzyme Q biosynthesis; positive regulation of coenzyme Q biosynthetic process; positive regulation of ubiquinone anabolism; positive regulation of ubiquinone biosynthesis; positive regulation of ubiquinone formation; positive regulation of ubiquinone synthesis
Parent terms: is a positive regulation of biosynthetic process; is a regulation of ubiquinone biosynthetic process; is a positive regulation of small molecule metabolic process
Regulates: positively regulates ubiquinone biosynthetic process
